Organism: Homo sapiens
Source: Harmonizome dataset TargetScan Predicted Conserved microRNA Targets
Set type: microRNA
Association: target gene-microRNA associations predicted using conserved miRNA seed sequences
Measurement: association by computational motif search

Genes (248):
ARL14, DIP2A, CSNK1A1, ENY2, TMEM161B, CCDC172, ACVR2B, ASRGL1, APOBEC1, GYS2, CDH11, TLR5, SP3, UGDH, APPBP2, TERF2IP, SAXO2, NDFIP1, FAM151B, STX11, CORO2A, NADK, EPS8, DAZ1, DAZ4,
DAZ3, ST8SIA1, NLN, DAZ2, SLC66A1LP, F5, NUP98, KLHL29, ASAH1, MYOZ2, MEF2D, TNFSF10, IFT80, RAB11FIP2, BAG5, DDIT4, SYT1, NXPE3, RPL41, GBP3, CDKN1B, SARAF, SLC6A14, NEGR1, NAB1,
GPAM, ZNF268, CYBRD1, HOXB9, TET3, ZNF217, SCD5, LMOD3, CHKA, WHAMM, RAB14, KIF23, PROSER1, CENPL, RRM2B, TMEM123, ST6GAL2, MROH5, PRPF38B, SLC1A3, FBXO11, LINC02872, IQSEC1, C1orf198, C6orf89,
NMT2, GRIK3, TTLL6, KLF15, SLC39A10, CCND1, SOS1, ABCA1, TPRG1, CCR9, RORA, ZNF572, CLK4, DNAJB9, CD3G, PTPRE, CACNA1C, TMED5, BRPF3, VANGL2, TOR1AIP2, SMU1, GSK3B, ZCCHC2, ZC3H7B,
TENM4, SIRT1, PTPRN, NUMA1, SULF1, ELL2, TEAD1, PRRC2C, CELF1, RAB9A, ARIH1, MIP, SMAD2, PRTG, GABRB3, LRRC2, MAGED1, DPY19L1, MAGI2, USP8, LYSMD1, KMT2A, CYLD, FICD, PPP2R1A,
AFF1, ATP1B3, BRINP3, GNG2, AHRR, TNKS, HMGB3, ZNF654, CC2D1B, PDSS2, BRWD3, PAFAH1B1, SPATA6, DIPK2B, TMSB4Y, PHF21A, GRM5, BEND4, NANOS1, JCAD, PAK4, SPTSSA, TAB1, TULP4, RAVER2,
MIB1, CALM1, NAP1L4, C1QTNF6, CDH8, ZKSCAN5, WDFY3, FLT3, SOX5, PNMA8A, SYT12, TBL1X, SCAMP1, LRP11, CCNK, DUSP3, HNRNPC, PALM2AKAP2, ZFYVE1, LSMEM2, KLHL5, UNC13C, PIK3AP1, PTGS1, CHGA,
SSTR2, MYO6, TXLNG, WTAP, KCNJ14, RANBP17, METTL4, EGLN3, CFAP44, VAT1L, LRRC19, ATP2B2, UNC5C, MARCHF5, GATAD1, IFT140, BCL11A, CA5B, INO80D, TNPO2, TBR1, COL19A1, NFE2L1, ZNF48, CREBRF,
YPEL1, TENM1, TOMM40L, ZNF518B, SNX13, BCL2L2, PAX6, USP47, ESRRG, CR1, GLCE, TFDP2, AK4, LPP, ZNF621, ZNHIT6, HELZ, ST8SIA3, FAABTP, SLAIN2, HIPK2, DCUN1D5, TCF4, ATP7A, COL5A2,
PTPRD, THSD7A, RD3, LRRC58, PGM2L1, ARFGEF3, DMBX1, KPNA1, ELK4, SIK2, IL21R, ACVR1C, NPTX1, ARNT2, DUSP4, AQP2, PRELP, ICA1L, ARHGEF37, KCNN3, NFIA, KSR2, PHLDA1

Gene set: hsa-miR-4777-5p
Link: http://www.targetscan.org/cgi-bin/targetscan/vert_70/targetscan.cgi?mirg=hsa-miR-4777-5p
